CARD domain binding (GO:0050700)
Homo sapiens, miEAA, GO Annotations indirect mature

microRNAs (171):
hsa-miR-1-3p, hsa-miR-106a-5p, hsa-miR-106b-5p, hsa-miR-10a-5p, hsa-miR-10b-5p, hsa-miR-1178-5p, hsa-miR-1182, hsa-miR-122-5p, hsa-miR-1236-3p, hsa-miR-124-3p, hsa-miR-1249-5p, hsa-miR-1250-3p, hsa-miR-1251-3p, hsa-miR-1303, hsa-miR-1304-3p, hsa-miR-1307-3p, hsa-miR-130a-3p, hsa-miR-130b-3p, hsa-miR-1324, hsa-miR-1468-3p, hsa-miR-146b-5p, hsa-miR-149-3p, hsa-miR-155-5p, hsa-miR-15a-5p, hsa-miR-16-5p,
hsa-miR-17-5p, hsa-miR-1827, hsa-miR-186-5p, hsa-miR-1910-3p, hsa-miR-192-5p, hsa-miR-193a-5p, hsa-miR-193b-5p, hsa-miR-194-5p, hsa-miR-198, hsa-miR-19a-3p, hsa-miR-19b-3p, hsa-miR-202-5p, hsa-miR-20a-5p, hsa-miR-20b-5p, hsa-miR-215-5p, hsa-miR-218-5p, hsa-miR-219a-1-3p, hsa-miR-221-5p, hsa-miR-224-3p, hsa-miR-2467-3p, hsa-miR-26b-5p, hsa-miR-301a-3p, hsa-miR-301b-3p, hsa-miR-3135b, hsa-miR-3153,
hsa-miR-3160-3p, hsa-miR-3165, hsa-miR-3187-3p, hsa-miR-3190-5p, hsa-miR-3202, hsa-miR-320a-3p, hsa-miR-320b, hsa-miR-320c, hsa-miR-330-5p, hsa-miR-337-3p, hsa-miR-339-5p, hsa-miR-34a-5p, hsa-miR-3612, hsa-miR-3613-3p, hsa-miR-3620-3p, hsa-miR-363-5p, hsa-miR-3652, hsa-miR-3666, hsa-miR-3672, hsa-miR-374c-5p, hsa-miR-375-3p, hsa-miR-377-5p, hsa-miR-383-3p, hsa-miR-3926, hsa-miR-412-3p,
hsa-miR-4257, hsa-miR-4284, hsa-miR-4295, hsa-miR-431-5p, hsa-miR-4421, hsa-miR-4423-5p, hsa-miR-4430, hsa-miR-4435, hsa-miR-4487, hsa-miR-4493, hsa-miR-4533, hsa-miR-454-3p, hsa-miR-455-3p, hsa-miR-4635, hsa-miR-4662a-5p, hsa-miR-4668-5p, hsa-miR-4676-5p, hsa-miR-4684-5p, hsa-miR-4695-5p, hsa-miR-4698, hsa-miR-4712-3p, hsa-miR-4724-5p, hsa-miR-4725-5p, hsa-miR-4728-5p, hsa-miR-4755-3p,
hsa-miR-4772-3p, hsa-miR-4786-5p, hsa-miR-4793-5p, hsa-miR-4797-5p, hsa-miR-483-5p, hsa-miR-519a-3p, hsa-miR-519b-3p, hsa-miR-519c-3p, hsa-miR-519d-3p, hsa-miR-522-3p, hsa-miR-526b-3p, hsa-miR-539-5p, hsa-miR-548aj-5p, hsa-miR-548aw, hsa-miR-548c-3p, hsa-miR-548f-5p, hsa-miR-548g-5p, hsa-miR-548n, hsa-miR-548s, hsa-miR-548x-5p, hsa-miR-555, hsa-miR-558, hsa-miR-5584-5p, hsa-miR-5693, hsa-miR-5699-3p,
hsa-miR-575, hsa-miR-583, hsa-miR-588, hsa-miR-593-3p, hsa-miR-6079, hsa-miR-6086, hsa-miR-615-3p, hsa-miR-629-5p, hsa-miR-6499-3p, hsa-miR-650, hsa-miR-6501-5p, hsa-miR-6511a-5p, hsa-miR-6515-3p, hsa-miR-6516-5p, hsa-miR-655-3p, hsa-miR-661, hsa-miR-665, hsa-miR-6732-3p, hsa-miR-6733-5p, hsa-miR-6739-5p, hsa-miR-6741-3p, hsa-miR-6745, hsa-miR-6754-3p, hsa-miR-6785-5p, hsa-miR-6797-5p,
hsa-miR-6802-3p, hsa-miR-6818-3p, hsa-miR-6825-5p, hsa-miR-6832-5p, hsa-miR-6837-3p, hsa-miR-6858-3p, hsa-miR-6861-5p, hsa-miR-6864-3p, hsa-miR-6865-3p, hsa-miR-6883-5p, hsa-miR-6890-3p, hsa-miR-6895-3p, hsa-miR-744-3p, hsa-miR-769-5p, hsa-miR-7977, hsa-miR-8073, hsa-miR-891a-3p, hsa-miR-9-5p, hsa-miR-92a-3p, hsa-miR-93-5p, hsa-miR-98-5p
